# spermatogenic failure 50

Organism: Homo sapiens
Source: Rat Genome Database disease ontology annotations
Evidence codes: IAGP association of genotype and phenotype

A spermatogenic failure that is characterized by azoospermia resulting from meiotic arrest at prophase I that has material basis in homozygous or compound heterozygous mutation in the XRCC2 gene on chromosome 7q36.1.

Genes annotated directly (1):
- XRCC2 (X-ray repair cross complementing 2): IAGP from OMIM; IAGP from ClinVar PMID:25741868; IAGP from ClinVar PMID:28492532

Identifier: DOID:0112272
Synonyms: SPGF50
Parent terms: is a autosomal recessive disease; is a spermatogenic failure; is a azoospermia
